# CLOZAPINE

Organism: Homo sapiens
Source: Harmonizome dataset DGIdb Drug Targets 2026
Set type: drug
Association: protein-drug associations by data aggregation and curation
Measurement: association by data aggregation

A benzodiazepine that is 5H-dibenzo[b,e][1,4]diazepine substituted by a chloro group at position 8 and a 4-methylpiperazin-1-yl group at position 11. It is a second generation antipsychotic used in the treatment of psychiatric disorders like schizophrenia. (Chemical Entities of Biological Interest Ontology, CHEBI_3766)

Genes (89):
ELAVL2 JUND ITIH3 TRAT1 GFRA2 OXT TBC1D1 NFIB UGT2B10 ACKR1 AOC1 HLA-DRB3 HNMT DTNBP1 HLA-DRB5 C3 PRKAB2 SLC1A1 EPM2A HLA-DPB1 CYP2C18 GSTT1 KCNJ3 SH2B1 RABEP1
GDNF PRKAA2 CYP1A1 FKBP5 POR CYP3A43 UGT1A4 NQO2 MC4R UGT2B7 HLA-B HLA-C MTHFR GSTM1 LEP UGT1A1 FAAH FASN NT5E GCG HRH4 HTR7 DRD4 HTR3A HTR2A
CCKBR HTR5A DRD2 ERBB4 ABCC1 IL2 NTRK2 HTR1A PRL ABCG2 SRC SLC6A4 SLC6A3 GRIN2B TACR1 DRD5 DRD1 HTR1F HTR2C HTR1E CHRM1 HRH1 HTR6 PIK3CG GLP1R
HTR1D ADRA1B ADRA1D HTR1B DRD3 HTR2B ADRA1A CBX1 POLI CYP2C9 CYP3A4 CYP2C19 CYP1A2 CYP2D6

Link: https://dgidb.org/results?searchType=drug&searchTerms=CLOZAPINE
